Organism: Homo sapiens
Source: miEAA, miRWalk GO mature

microRNAs (12):
hsa-let-7b-5p hsa-miR-124-3p hsa-miR-15a-5p hsa-miR-16-5p hsa-miR-192-5p hsa-miR-193b-3p hsa-miR-197-3p hsa-miR-215-5p hsa-miR-24-3p hsa-miR-26b-5p hsa-miR-30a-5p hsa-miR-34a-5p

microRNA set: GO0006269 dna replication synthesis of rna primer
